AKAP8 (A-kinase anchoring protein 8)
Homo sapiens, ChEA3, GTEx co-expression library

Content: the 300 genes whose expression follows the factor's most closely across GTEx samples

Co-expressed genes (300):
DHX38, ZSCAN25, INO80, BRD4, GON4L, DDX46, GET1, FNBP4, ZNF3, C18orf32, WHAMM, BEX4, SERP2, WDR81, SRSF4, RIPK1, PHYHIPL, PEA15, GTF3C2, ANKHD1, PCF11, QRICH1, DCLK2, SCOC, ARL3,
XRN1, ZXDC, HSBP1, PCYT1B, PCDH9, PPP2R2B, ZNF7, NFX1, TBCB, ZNF317, BEX3, GNAO1, GABARAPL2, ZNF428, DDX23, PDZD11, PPP4R3A, TMEM14A, C12orf76, TMEFF1, NGDN, MAP6, INO80D, SCD5, CEP15,
ABI2, DYNLL2, PRP4K, FAM169A, BRD3OS, HABP4, OMG, CDIP1, SYT11, LRRC4B, AP3M2, MAPK10, CTNND2, GDF11, SUPT6H, TCEAL7, NALCN, MORN4, HDHD2, RAP2A, ARNT2, MCM3AP, NOM1, NR4A2, KHNYN,
NCAM2, YWHAE, POU3F3, HDGFL3, VPS41, CLIP2, CALM2, NLGN3, ZNF384, PSMD10, ADORA1, ASPHD1, PHACTR3, ZBED11, PIN1, HCN2, SCAF8, ATP6V1D, ZNF667-AS1, MAP9, ENOPH1, ZNF343, EPB41L1, FAM168A, ANKS1B,
CDK5, ZCCHC8, RTL8C, GDF1, NRSN2, CBX1, TCEAL2, ANKRD13C-DT, DNAL1, WDR55, DPYSL2, CACNG7, PRKACB, ATP6V0E2, CADM2, DSCAM, MDGA2, IFI27L2, RNFT2, ASTN1, KIF1A, NOP14, LSAMP, DLL3, KIF3A,
CASC2, KCNIP1, FUNDC1, ZNF800, C1orf122, ZCCHC17, IGIP, FEZ1, BAALC, REEP2, NPAS3, GPR27, CTNNA2, NRG3, MAGEH1, RNF31, RNR2, FRMD5, ARL6IP1, HACD3, MYSM1, FBXO2, CSPG5, PNMA8A, ELFN2,
PRDM15, MIR9-2HG, LTV1, IKBKB, FMN2, FAM171B, GRIK4, PAAF1, FAM149B1, TERF2IP, USP19, MT3, POLG, DHX37, DNAJC6, PRTFDC1, APLP1, NORAD, TTLL1, B3GAT1, VSTM2B, RAB39B, GPM6B, TPPP, SCAF4,
BAIAP2-DT, BRSK1, FAM181B, FAIM2, SEC24B, SHISA7, GRIA3, PPP2R2C, ASIC1, FTSJ3, ARF3, PANTR1, CHST10, STMN3, B3GALNT1, SNPH, HHIPL1, LOH12CR2, POU3F2, SLC6A1, DDAH1, PIANP, WDR70, KHDC1, WDFY3-AS2,
CPE, SCYL3, LHFPL3, ARL6, SMIM45, TSPYL4, GNB1, KIFAP3, NECAB1, UTP15, KLHL32, MAP1A, NCAM1, SMIM10L2B, NSUN2, BEX1, RNF11, BRINP1, TNR, LSG1, RFTN2, KBTBD6, CSMD3, GLRB, PLEKHB1,
NAT14, PREPL, ARHGEF26-AS1, FBLL1, KDM3B, KIF6, SELENOT, DYNLT2B, NRSN1, FDX2, FSD1, CDK2AP1, PPP6R3, RAB6A, TCEAL5, LINC01114, RNF208, COPS9, GRM3, STARD3NL, RAB11FIP4, LMTK3, PPFIA2, SETDB1, MIR9-1HG,
TENT2, CASKIN1, ACOT7, GMFB, HDAC11, FAM107A, CCDC88A, BCAN, BEX2, NRCAM, SKA2, TTYH1, MMD2, WASF3, DLG2, TMEFF2, TMEM132A, TSR2, AMZ1, NALF1, B4GAT1, OLIG2, PDE6D, TTBK1, KCNJ10,
ARHGEF9, EVI5L, ROGDI, USP46, ABHD8, ATP6V0A2, KBTBD11, RUNDC3A, CCDC92, LINC01122, SMAD4, GPR85, PLPPR5, POM121, SCRG1, BRINP3, WSB2, ADCYAP1R1, SOX2, ADGRB2, NICOL1, COLGALT2, APC2, STOML1, GDAP1
